# sno(s)RNA metabolic process

Organism: Homo sapiens
Source: Harmonizome dataset GO Biological Process Annotations 2023
Set type: biological process
Association: gene-biological process associations from curated gene annotations
Measurement: association by literature curation

The chemical reactions and pathways involving snoRNA, small nucleolar RNA, any of a class of small RNAs that are associated with the eukaryotic nucleus as components of small nucleolar ribonucleoproteins. They participate in the processing or modifications of many RNAs, mostly ribosomal RNAs (rRNAs) though snoRNAs are also known to target other classes of RNA, including spliceosomal RNAs, tRNAs, and mRNAs via a stretch of sequence that is complementary to a sequence in the targeted RNA. (Gene Ontology, GO_0016074)

Genes (2):
NUDT16, NUDT16L1

Link: http://amigo.geneontology.org/amigo/term/GO_0016074
